positive regulation of integrin activation
Gallus gallus, Gene Ontology annotations

Any process that activates or increases the frequency, rate, or extent of integrin activation.

Identifier: GO:0033625
Synonyms: positive regulation of integrin complex activation
Parent terms: is a positive regulation of protein-containing complex assembly; is a regulation of integrin activation
Regulates: positively regulates integrin activation
Child terms with annotated genes: positive regulation of integrin activation by cell surface receptor linked signal transduction (1)
Aspect: biological process
Evidence codes: IEA electronic annotation

Genes annotated directly: involved in, IEA (5):
- PIEZO1 (piezo type mechanosensitive ion channel component 1)
- FERMT1 (fermitin family member 1)
- FERMT2 (fermitin family member 2)
- SKAP1 (src kinase associated phosphoprotein 1)
- RAP1B (RAP1B, member of RAS oncogene family)

Further genes annotated to more specific terms (1):
CDH17
